Gene list: Nfatc2
Species: Mus musculus (genes given as human orthologs)
Database: Harmonizome dataset JASPAR Predicted Mouse Transcription Factor Targets 2025
Description: nuclear factor of activated T-cells, cytoplasmic, calcineurin-dependent 2. This gene is a member of the nuclear factor of activated T cells (NFAT) family. The product of this gene is a DNA-binding protein with a REL-homology region (RHR) and an NFAT-homology region (NHR). This protein is present in the cytosol and only translocates to the nucleus upon T cell receptor (TCR) stimulation, where it becomes a member of the nuclear factors of activated T cells transcription complex. This complex plays a central role in inducing gene transcription during the immune response. Alternate transcriptional splice variants encoding different isoforms have been characterized. [provided by RefSeq, Apr 2012] (NCBI Entrez Gene Database, 4773)
Link: https://ncbi.nlm.nih.gov/gene/18019
Set type: transcription factor
Association: target gene-transcription factor associations predicted using known transcription factor binding site motifs
Measurement: association by computational motif search

Genes (2500):
SYCP3, SPIN2B, VN1R5, PRAMEF7, DEFA6, OR4C15, OR5P2, CLDN34, PRL, SSX4B, ALYREF, TAS2R14, AADACL4, OR8G5, ZNF34, CYP3A5, H2AL3, OR5B3, OR8K3, IFNA7, MRGPRX1, OR2AG2, OR14C36, CWC22, OR4A16,
CISH, RBMY1D, CHIA, OR4B1, OR14A2, KLRC1, KRTAP4-3, OR5H15, SPOP, FBXW12, EIF1AY, MAGEA10, PCDHB5, SLCO1A2, KLK1, SERPINB9, OR4D10, OR2T5, OR4C6, OAS1, OR5AN1, KRTAP4-5, ZNF429, CSTA, OR7A17,
CYP4F12, KLRB1, TAS2R13, OR5L1, OR5AC2, SERPINA3, C1QTNF5, MAGEB6, MRPS17, OR10A3, CES2, LY6S, ZNF845, KRTAP13-3, HSD3B1, RASGRP3, OR7D4, IFNK, SIRPB1, POTEA, OR10AG1, CD300LF, TRIM5, RNASE3, GBP6,
TAS2R10, S100A9, SERPINA1, OR8D1, RDH16, FAM9B, SRY, KRTAP10-11, GSDMC, GZMB, H2BC13, STOX1, SULT2A1, OR7G1, PCDHB4, OR7E24, OR2Y1, FPR2, PRSS2, OR4X2, MNDA, ANG, SLC22A9, OR10G9, OR2W1,
SPATA31F1, OR4K15, DYNLT1, OR10H2, OR4C46, NLRP4, NLRP9, OR2AK2, CCL21, OR2A1, SLC38A1, OR3A1, DCUN1D1, PLSCR1, ERVFRD-1, CPA4, MSANTD5, ABCB1, OR7G2, CLEC2D, OR10Q1, OR7G3, IFIT1B, H4C15, AKR1B10,
TCEAL6, OR2H1, OR5P3, OR2AJ1, NAT8, MRLN, OR1S2, WNT8A, OR11H7, CSRP1, CD200R1, IL22, OR56A3, VN1R4, OR5K2, OR5M9, OR5K4, APOL3, ZNF775, SELENOP, PCDHB16, OR10AD1, OR8H3, NOM1, POM121L12,
AOC1, TCP10L, OR5B12, H2BC4, SMPDL3A, TFAP2D, OR6C65, DNAH7, PPP4R3C, OR5T2, OR52R1, OR5T3, REG1A, REG1B, SPPL2A, IFIT3, ZNF780A, HBA2, ADH7, PASD1, SERPINA2, SERPINB3, CCR3, UBE2U, OR56B1,
SLC28A2, PPP2R3C, SPATA46, ANO2, OR2J2, PDZD2, GLMN, PCDHA2, PCDHA4, CLEC4C, DNAJC5B, H2AB2, PSMD12, KLHL28, TOGARAM1, LOC112694756, EIF4A3, OR52E4, ZNF724, TPTE, OR4C45, LTBP3, ENTHD1, IRAG2, QPCTL,
MPZ, ACOT1, OR8D2, LAMA4, OR5D18, OR56A4, ETV3, SNRPD2, ZBP1, IL17F, THNSL1, OR2A14, GAL3ST3, SLFN12L, OR4F17, DEFB132, SEC14L3, PGAP1, NLRP14, RIMBP2, ADAM20, RGS18, OR51F1, LDLR, SPINK9,
KRT33A, CDX4, OR4S2, ENKUR, RNF26, C1S, CES1, KLK15, TNFRSF10D, SLC4A4, BSPH1, KIR2DL4, IDS, PNKD, VSIG4, CPB1, DEFB107A, GATAD1, NPHS1, EXOC2, CHAMP1, MTCL3, BCL2A1, MMP12, FUNDC1,
IPCEF1, DSG1, ZNF892, TAAR8, POLR1A, VHL, ELOF1, LOC107987479, DUSP28, RCAN1, FYTTD1, HAVCR1, JARID2, UBE2Z, LINC02268, CDC14A, OR1J4, LGALSL, NUDT15, OR13A1, LY6L, TXN2, IL25, LUM, ATG4A,
BUB1B-PAK6, OR51B6, FBF1, OR10G2, OR56B2, SEPSECS, ZNF233, NCBP1, OR8B12, ZZZ3, GLIPR1L1, TAC4, CDH18, TCEA1, VIPAS39, MROH2B, FAM117A, CCDC93, WNK3, TIGIT, KDELR2, OR51V1, VGLL1, FGFR1, CTNND1,
GLRA2, PCNX4, MYOT, PCDHGA5, SLC35A2, UGT1A7, SELENBP1, LRRTM3, COL3A1, CYP4F8, NR2F2, CTAG1B, OR9I1, C3AR1, OR6C70, CCIN, BHMT, CYLC2, ASAH2, OR11H6, OR51M1, OMD, PLPBP, PLXNA3, POLE2,
ATG2A, RNASE1, OR5I1, SNW1, SERPINB6, OR52N2, PCDHB7, PAQR5, LMO3, MED7, APH1B, NRSN2, LMBRD1, DNAJC24, CHAC2, PACRGL, TRMT13, PRR23B, SLFN11, DOT1L, IL31RA, IL11RA, GPR34, RNF19A, RBM41,
OR4C16, OR8B3, SORD, BOK, DMTF1, MS4A6A, NDP, OR9Q2, ERCC5, METTL9, TMEM63C, OLFML1, GPNMB, GABRA6, PLSCR4, LRRIQ4, RAB3C, PCDH10, CNOT11, GPR156, CDKAL1, MAPK10, CCL23, PTPRQ, SAMD12,
SEMA4F, WDR77, PSEN1, IMMP1L, CCR1, ARID1A, ARAP1, CNOT12, KCNH8, ZMIZ1, ZNF212, PCDHA5, IL36G, GBP2, MFAP5, COX16, SERPINB1, VSIG1, SGK3, OSTN, ARHGEF6, MSRB2, MSR1, IQSEC2, TNFAIP3,
VWA5A, A1CF, IL10, SMIM29, OR5F1, MMD2, CSTB, ZNF329, ARMC3, CALCRL, SLC7A13, NCR1, CCL27, VSIG2, PTPRU, TRIM45, SPATA31H1, MED31, OR8K5, DNAAF6, PTRH2, SULT1B1, CHCHD4, SYNPO2, ZPLD1,
CD1D, PSMD6, DEPTOR, CALML3, HEATR5B, SLC25A15, HLA-DQB2, LRRC8C-DT, CLTRN, PCDHB14, AKR1D1, DSCAM, ANKRD37, ADGRB3, LRGUK, SPCS3, MAGOHB, USO1, RNF7, OGFOD1, MRPL44, TEFM, TAAR1, TMEM270, AOC3,
SRI, NEK9, SIKE1, ANGPTL3, ARHGEF7, ZSCAN18, OMG, GASK1A, ERCC1, TENM2, ADH1B, PSME2, NHSL2, DCAF17, RNF220, MED24, RPS6KA3, TAS2R40, GPR21, TEKTL1, RPAP2, TSSK4, SKA1, NEFL, IGIP,
NMT1, DCAKD, GSTM1, GLYAT, PCSK1, LPAR4, POLA1, PCDHGA1, CDC5L, NUP160, RGN, DOCK8, FAM171A1, RPL15, CYP2A7, CDK2AP1, MGAT4C, PGLYRP3, EFNA4, FABP2, OR5M1, ZNF436, MMAB, ABI3BP, ORM2,
CIMAP1D, OR10A2, OXCT2, OR2L13, GKN1, CNRIP1, KRTAP13-2, SIX5, GALP, PLIN4, ADAT3, TMEM54, LAMC2, KDM4C, HAO1, BPNT1, RBMX2, GABRG1, CRX, AHSA1, HBQ1, RIBC1, PSMF1, OTX2, OR6C76,
CLEC1A, SPAG11A, LRRC46, ARHGEF12, PRKD1, IL38, HOXA6, LCE5A, AVPR2, FLT4, OR52E6, USP39, MAPK1IP1L, NDUFS4, CD79B, NCSTN, COPA, TM2D3, CALML5, IL17RE, AGTR2, OR4D11, EXPH5, MAP7D3, FCRLA,
SRPX2, CCL8, LZTS1, MGAM2, NR1D2, STC1, CD209, ADIPOR1, OR52I1, FAM217A, PMPCB, THOC2, OBP2B, THADA, TMEM52B, TMUB2, GBP4, IL3, DYDC2, ZFP1, CCDC198, CATSPERG, SPINK13, PHF11, STT3A,
TMEM259, CDHR4, FBXL4, SEC22B, CEP72, IL23R, ALDH1A1, RETNLB, OR6A2, GJA5, CYCS, HSBP1L1, NDUFA3, VEGFD, OR5W2, OR5D14, RTP4, OLFM4, SLC9C2, OR2T7, COPS3, PTGER2, WTAP, SCARB2, OR9A2,
COPS2, KIRREL2, SERPINB10, COA4, OR4L1, RILPL2, EFHC1, KITLG, LCP2, TGIF2LY, MGST1, LNP1, CYLC1, PPAN-P2RY11, NOPCHAP1, MAX, CD300E, PSRC1, TEDDM1, INTS2, CST3, KTI12, SLCO1C1, CYP26A1, TNP2,
THY1, DRD3, OR2A12, CXCR6, OR6C1, CNGB3, ATP5MGL, SLPI, FGD1, EVA1C, SERPINB11, CLTA, SULT1C3, DHFR, FRMD7, NUF2, CNTN6, PTPRZ1, ZNF740, NSUN7, MRPL11, IRF5, SGTA, ANGPT1, DES,
MUSK, FDCSP, LASP1, TSGA13, CLEC9A, DLAT, MYO9A, SENP8, DLC1, MCMDC2, GIMAP5, MTCH2, SPAG17, RNF150, TMEM208, ECI2, CYP4F2, IL21, CCDC192, MEOX2, CARTPT, CA13, POGLUT2, TM9SF4, GPR174,
GRN, TTPA, LCA5L, OR51B4, SARNP, CHRNB1, SYTL2, FAM174A, KCTD5, ZNF444, DDX39B, XIAP, FIGN, ANTKMT, RNASE6, PDZD9, MROH2A, SMOX, RTTN, POLR1E, USP44, EPGN, GLTPD2, CCNB3, CHCHD6,
TTC23, TMEM144, FUNDC2, LIPK, FOXA1, FYB1, CCL7, CPLANE2, CMYA5, GID4, RUBCN, POLD4, IQGAP1, AKAP9, VCAM1, RWDD1, TBC1D9, TMEM100, RHOBTB1, PWWP3A, MINDY4B, CD24, ZNF112, FOXN3, MARCHF10,
TPCN2, CD226, TAS2R42, PROSER3, SEMA3C, ETV2, TLR1, PDS5B, ADGRE1, CHODL, TRIM43B, LRP1B, GPATCH11, ABCA6, FAM236B, EXOSC4, FER1L6, RNASE10, OR5AL1, ATP6V0D2, PTCHD4, ASB11, ZNF341, TEX13D, ELP4,
BAIAP2, CSPG5, ATPAF1, TES, XKRX, DHDDS, EXOC1, CD46, SLTM, MUC3B, PMEL, SOWAHC, SEPTIN10, RCAN2, OR2A25, KRTAP5-11, SCN8A, MSS51, PDCL3, CFAP418, PSMB1, TBP, TCL1B, OLFM1, RAB33B,
IL16, RBM17, PHACTR1, DEGS1, USP9Y, PCDHGB4, CDC34, FAABTP, MTMR7, H3Y2, KAT5, TCAP, SYNGR4, CD86, FAM81B, LDHD, INTS10, IFNG, SMIM10L1, H2BW1, SEC24C, TAS2R46, FTL, CNOT7, DCAF8,
TNMD, CDK14, OR6K6, OR4F6, MED13, PARL, GPAT4, RRAGB, RAB35, FYCO1, MYLK, ACP4, LPIN2, SAXO2, ARMCX1, OTOP1, EXTL3, G6PC3, SLC9A5, GAST, FOXN4, WNT16, BSX, LDHA, UTY,
MRPS10, TRIP10, LHFPL3, HLA-DRA, OR4K5, RORA, SPAM1, FLACC1, OR2F2, TBXAS1, ZNF582, PAOX, CYTIP, TSC1, FNDC7, VPS53, TLCD3A, ULK4, ALDH1L2, PLA2G4A, RAB3B, TPM4, OR9H1, LDAH, PCDHB3,
H3C13, DUSP12, DALRD3, UBL4A, OR5K3, TCEAL1, ORMDL2, KRT6C, OR5A1, PTGER4, HMX2, HSPE1, PLK4, ISG15, TSLP, PCDHB12, OR4F29, TMEM62, SYSRN, URAD, OR52J3, STK24, NT5E, GJA8, POGZ,
PXDN, MRPL10, SOAT1, RIGI, NUDT21, SLAMF9, ZNF143, SDC4, ACKR4, SLC30A3, IFRD1, TGM4, TCAF1, KRTDAP, SMARCD3, MYCT1, SLF2, DNAAF10, BCL11B, MEF2C, IRAK4, PUS7L, MEDAG, TINAGL1, OR51G2,
METAP1, NIPSNAP3A, TLDC2, FGF9, ODAD2, OR11A1, GNB1, SOFU1, DCN, SLC12A8, PDE7B, AK8, WDFY1, NTRK2, METTL8, PLPPR5, HACL2, PLA1A, FAM107B, COL4A5, SSB, ANKRD22, TMEM156, ATXN1L, VAPB,
ERICH6B, CHD9, LYRM2, NEUROD6, MX1, PRR9, FBH1, SLC25A17, DUS4L, COG5, FAM3B, NT5DC2, STRIP2, ZNF280C, MMP1, PATE4, DNAJB5, PHYHIPL, TTC32, COLEC12, RARG, KCNMB3, PARVA, ANKRD34A, CD247,
PTGES2, GARIN1A, ZNF721, GRID2, KRTAP11-1, ILDR1, TMEM182, LRP2, CCDC73, CD59, FAIM, PSMD10, SGO2, DLL4, OR5D16, LRRC10, MIA, SEC14L2, MRPS31, MAPT, ZCCHC12, TELO2, NPW, TNFRSF11A, KRTAP4-1,
KCNA7, CUL2, OSMR, ZNFX1, PRKD2, MROH9, PGK2, PTPRG, SPATA16, TENM4, ADIPOQ, COLEC11, GPX6, MTFMT, EIF2AK2, BCL2L14, ALDH3B2, TMEM138, CHLSN, SUN5, SOX30, PSMD5, OLR1, RANGAP1, SENP2,
REPS1, PWWP2A, NPR2, CTNNA2, FMR1NB, CPA2, SIPA1L3, L3MBTL2, TTC8, ZNF324B, WDR18, CFAP90, MDGA1, ANO7, STRN4, PDE9A, DSCAML1, CLEC4M, FYN, TUB, RFT1, PATE3, PCDHB9, RBKS, BABAM2,
POU4F1, PRKAR1A, PTGFR, SMC1A, NR1H4, OTUD7A, PIN4, TBC1D24, EPS8, BCL7B, CYP2E1, ABCB5, HACD4, COPS6, MEP1B, ZNF488, PPEF1, OOSP2, SOD2, BBS1, NRXN1, ADAP2, HSD17B10, ISCA1, OR4C11,
RTP2, PCDHA13, NR0B2, MUC20, GLYATL3, HECTD2, OR4C5, SFPQ, GLT8D2, LRRCC1, ZNF395, OR4Q3, ORAI3, FGL1, ENTPD4, ITPKB, ADAM12, PLAAT5, DCPS, SPATC1, SDHAF4, RFTN2, EFEMP2, PKLR, SUMO1,
LRRC27, FOXF2, DDX60, TMIGD1, NMU, SYS1, CAMKV, SLAMF7, IMPG2, SPTA1, SPTLC3, RPS16, DMRTA1, IL17RC, MAN2C1, AMPD3, GFRA4, AKAP4, COX7A2, CAPNS2, ZP3, MIURF, TTLL9, RBMX, CADM2,
IST1, OR52P1, FANCE, LCN8, PAQR3, ITSN2, PRDM1, H2AC20, RHOBTB2, CNGA4, BPIFA3, SLC12A6, OR8U3, VWA3A, CBR1, CCDC158, DNAJC4, UBE2F, EREG, FERD3L, LACTBL1, ARL13A, SASH3, HS1BP3, UROC1,
SHKBP1, KIF5A, RIMOC1, CCL24, DUX4, CYB5B, TREML1, HEATR3, RNASEH1, GIMD1, GDPD4, POLR2K, MYOG, KBTBD6, ST8SIA3, MEF2B, INPP5K, FEM1C, DACH2, FMNL3, NDUFA5, RNF39, CNTRL, TTC29, ZC3H14,
SOAT2, NIBAN3, HOXD8, LRTM1, MSX2, MITF, MYL1, SLC25A12, SPTSSB, SNX7, MPPE1, RFLNA, COIL, RAB38, POSTN, CASP14, NTRK1, TIPE2, SLC36A3, NUDT11, TCP11X1, ARK2C, SULT6B1, CNBD1, CD300C,
MARCHF4, OR1N1, LAMTOR3, ENO1, CCDC78, SH2D1B, CCDC97, FLG, COX17, ZNF286A, SCIN, KBTBD4, ARHGEF33, SLC39A1, DCP1A, BPIFA1, FLG2, OR5D3, MAL2, TMPRSS7, RBMXL3, SCGN, SCART1, KDM4D, CWC15,
GRM1, CCDC89, COX15, CUTC, PNPLA1, SLC7A7, CEBPZ, NDUFAF7, UBE2D2, NR1D1, PLCXD3, PEBP4, SLC48A1, GRTP1, TAAR2, IRF6, MRPL34, EIF2B2, TOR1AIP2, METTL1, EEF1AKMT3, ADAM2, DPYD, TIFAB, FCHSD2,
TSPYL1, CDH17, THBS1, PSMA8, MBNL2, OR10G6, SMCO1, SEMA3E, OR4K2, CRISP1, CSNK2A2IP, PLEKHG1, KLF8, GMFG, PRMT5, SLC35A5, DAW1, MSH3, MTG1, MAGEB5, DEFB105B, ARTN, OPRM1, BCL2L15, OBI1,
ADGRV1, STX19, NASP, SERPINI2, DEFB103B, CHCHD3, PPIH, CHGB, FLYWCH1, TAFA5, HSPA5, LAMTOR5, HLTF, VWCE, VGLL2, ZDHHC15, CCSER1, DORIP1, MDM4, CMTM2, ATP8A1, KRTAP27-1, CD96, MRPL9, KTN1,
INTS9, ELP2, AK4, TBCC, PHLDB2, SETX, NANP, NINL, OSR1, DPH1, DDX59-AS1, ERICH2, SDHC, NME5, ACTR1A, ZGLP1, PRX, DFFA, GPR75-ASB3, GPR75, CCNI, TEX47, UGT1A1, FMO4, UTP23,
STN1, ANXA13, PGR, CD40LG, CCDC22, AMACR, SPOCK3, CD300LG, UGT1A6, ENAM, MZT1, FAM181B, NONO, DDO, SLC5A4, PPP1R14C, RANBP10, CDH19, CFI, HES3, ZDHHC9, ZNF274, EIF3I, TMEM234, CEP126,
PAQR8, TRIM26, ZBTB11, BLZF1, CLEC10A, ZC3HAV1, MYCBP, PGAP3, DSPP, P3H1, FGF16, DPEP2NB, NUDT19, FN3KRP, AGBL4, BCL10, KBTBD7, GDAP1, GDPD2, CD72, TMPRSS15, CREG1, MTERF1, FOLR2, ANKS4B,
ODAPH, SLC39A3, PIP4P2, NVL, PPBP, CLDN8, PTPRN2, NEK5, CFAP157, KIT, LRIG3, ENGASE, TMEM39A, OR5C1, FREM3, SEL1L2, MGP, LRRC52, SECISBP2L, KLHL21, FBXL14, KRT19, CHMP1B, LRRC49, HECA,
SLFN5, SEC63, ZDHHC11, KSR1, TPK1, LALBA, VMP1, PCDHA9, CROT, GTF3C1, KATNIP, POLR2A, LGALS3, TRIM40, USP6NL, SKA2, ATP6V1B1, PACSIN2, SNRPE, DYNLT2B, CFAP91, NKIRAS1, COL8A1, INS, GOSR2,
TOR3A, EGR1, S100A11, PTCD3, TPH1, PM20D1, EDN1, NT5C1B-RDH14, FAM90A19, GPR101, EVL, SLC16A4, PLS3, TOP2A, C1QTNF7, TACR2, DCAF1, DNAH5, SH3PXD2A, FKBP7, ZAN, NKAIN1, GRIN2B, KCTD18, OR13C8,
SPRR3, DDX18, SSR1, GIGYF2, RNF31, ETV1, TXNL4B, DHX38, MRPL24, HID1, PRR5L, ADAR, RCC1, BCAS2, IFI44, POGLUT1, FAM168A, SLC5A2, GNG8, RIPOR3, MMD, CPVL, GCNT1, TFAP4, B2M,
AP2S1, SMYD5, PBDC1, CAP1, SLC25A46, RAD21L1, OR4E1, KATNAL1, SFSWAP, DEPDC5, DTD1, PYM1, DPYSL4, ZAR1L, NACAD, TNFAIP6, DNAAF3, MT4, TMEM45A, NAXE, VSTM4, ADAM29, NRARP, ECHS1, CDPF1,
SPIB, MCTP1, SUPT3H, SLC17A6, LMO2, CTXN2, TMEM108, CLCA4, ZNF608, MST1R, SULT1C4, STAG2, EQTN, MLIP, GTF2A2, MYBPC3, TNFAIP8L2-SCNM1, LYSMD1, PLEKHA5, CYTH4, ASB9, ESRP1, MMP3, XRRA1, KIF4B,
PHKG1, SLC28A1, MORC1, PLXDC2, MYL6B, AS3MT, CCDC30, DCAF12, CCAR1, KRTAP1-4, TMOD3, ITGAV, CTIF, RAB5C, TARM1, DNAL1, CTSO, RRM1, POMK, MUC15, HTATSF1, LDLRAD2, GHDC, TREM1, OR2A2,
DCC, CXCL10, GCM1, NDUFAF5, ESF1, NSRP1, PARP4, CPAP, CACNA2D3, LRRTM4, ISOC2, STON1, ADAM18, HOXD1, MFN1, DDX49, PRPF38A, TRPC5OS, F3, MSH4, STK25, CCDC190, ACOT11, GPCPD1, GATA4,
EFCAB14, SCG3, SPATA31G1, CRYBA2, IFFO1, CDIPT, VPS33A, LARS1, POLL, DPCD, GIN1, OVOL3, ROBO2, PER1, PPP1R3A, CEP76, CCDC60, COQ2, ZNF239, MICA, MAB21L1, CATIP, GULP1, ZNF205, NTRK3,
IL24, LNX2, H2AP, CDC42EP1, PGPEP1L, MS4A8, TRIP12, FAM120C, TSHB, IMPDH2, PPARG, NUTM2F, TP53INP2, ODF2L, JSRP1, HMGN5, SETD1B, OR1F1, KLHL32, RPP30, JPH4, CFTR, DEFB119, L3MBTL1, STON2,
BCL2L12, YTHDC2, METTL4, UBL3, HOXB3, HOPX, OR5AR1, MYPN, LIME1, ZNF688, TCTN1, SF3A3, ACSM1, RELL1, TCHHL1, TSPAN6, SLC12A2, TECRL, HSPB6, TRIML2, SP8, GTF3C4, ARL8A, TKTL1, OR6B3,
CRYZL1, SYTL3, MIGA1, RIIAD1, NR0B1, ZFP92, STAP1, SF3B5, ENY2, TNPO2, WDR31, SLC6A1, COL9A2, CCDC181, ACSM2B, TRPC1, OR10W1, HRNR, LRRD1, FASLG, NDN, TOMM20L, COQ3, KRTAP3-3, NEIL3,
RPL36AL, AIDA, CWF19L1, KRT4, SPAG6, NT5C3A, PKN2, IL18, TMEM143, PLSCR5, PPP1R1C, CD69, PEX7, PSME3, PLPP6, SGPP2, CLMP, MYO15B, UGT1A3, OR6C6, ZNF747, CKAP2L, NDUFB8, MAP1S, RNF216,
MAB21L2, KCNAB1, FAM156A, SLC10A2, NAALAD2, MRPL46, AMER3, FZD6, PCP4L1, C1D, TRPV2, PER2, CRABP1, TBC1D19, ZNF532, KAT6B, SGIP1, SPATS1, NANS, FBXL15, RPRML, NME8, CUL9, MRPL4, SNN,
SLC35H1, IRX4, GLYR1, OR2V1, HSP90B1, FRMD4A, EFL1, SHISA2, CA2, NUDT16, USH2A, PCDHA3, OR11G2, B3GAT3, MSTN, ZNF358, DAB2, SSUH2, CACNG3, OSTM1, NR2E1, COL16A1, METTL24, SSR2, TMEM260,
CATSPERE, ADGRB1, CAPN6, KCNJ13, CEP85, MTRFR, DNAH14, OR9K2, SRFBP1, TIMM13, FCN1, IFNE, SUMF1, TUFM, KLHL40, ATF4, POU2F3, FBXL7, FPGT-TNNI3K, CPA5, GABRB1, GABRA4, FAT4, RBM47, TRPC4AP,
SAAL1, SPATA6L, KIF6, PGBD1, CALHM3, DMKN, ASB7, OLAH, PPARGC1A, ZNF226, ITM2C, RUNDC1, ENTPD1, TMEM63A, MIPEP, HLA-DMB, GABPB1, MEPE, TMPRSS5, CIROZ, PDHX, TARDBP, ADGRG2, PLA2G2A, DYNC1I1,
SLC9C1, SCML4, NOL3, GPR52, MREG, AMPH, SVOP, F8A1, CYTH2, UBIAD1, EXTL1, CCM2L, ANO5, RNASE9, MTHFD1, MRPL45, MVK, SLC15A2, OR5M3, PRRG1, CPSF2, ERGIC2, CARD14, NPRL3, FHL5,
TAS2R41, CD3E, DHX32, PCDHA1, KRT73, PCDHGC5, VPS72, CKMT1B, ZMPSTE24, PRNP, SDF2, PIGBOS1, SEM1, ORC6, HDHD5, SHROOM1, DPEP3, GK5, UMOD, SLC38A11, NUTF2, OPCML, P4HTM, ZFP3, ANXA5,
ENPP3, IFT70B, NUDT13, ATAD1, SPACA6, ATP8B4, PRDM5, PON3, GRWD1, COL4A6, CCDC184, B3GNT5, PWP1, HEPACAM, ARHGEF11, RTCA, SPNS2, ZC2HC1A, PFKFB2, TXNDC12, GPR55, GPR183, IL33R, PCDHA11, RLIG1,
PRKAR2A, SRSF7, CFAP97D1, CXADR, CEP20, H1-6, AGPAT5, TEX9, SLC60A2, LHX2, SELENOW, LRP12, IL22RA2, CDH15, WDSUB1, NPHP1, MIDEAS, TMEM47, PLOD1, CSTF2T, PTGIR, LIPC, PLET1, GZMM, DNAAF11,
TEX50, CLN8, OSCAR, OR4D5, SPICE1, BDKRB1, NR1I3, RPE65, DUSP21, SCGB3A1, CRISP3, PNN, SCAMP4, ARPP19, NHLRC1, PSMB2, TMEM185A, FBXO40, LCTL, CREBRF, BRMS1L, TGDS, CLDN7, SMN1, FAM110C,
NAMPT, CST9L, OXCT1, ZIK1, ZBTB33, TIGD4, DUSP8, XPC, DYTN, LSM3, UBQLN3, ZBBX, BROX, CALHM5, JAK3, TSTD2, KLK6, ACBD7, BMP3, RPF2, CHKA, OR2AP1, CHD1L, VBP1, CLDN25,
SEPTIN8, ANKRD42-DT, KCNH5, CFAP126, NDUFAF1, YPEL1, PRKAG1, DNAJC19, NLRC4, MC1R, CADM1, GSTP1, OR2I1, PIPOX, MS4A10, ARX, TEX36, NDUFC1, DHCR24, C1QTNF1, TRIM7, KANSL1, PTTG1IP, CRHR2, GOLGA3,
SUSD5, EEF1AKMT4-ECE2, ING5, PRM3, SPATA31A1, CDC27, MYL4, ATP5F1D, DCAF12L2, ARG2, RABIF, RPAP1, CYB561A3, LNX1, PTPN20, ESD, UTS2, NEB, ACSM5, VTA1, IGSF1, FES, OR52M1, CIDEB, OPN1SW,
HNRNPH2, BCL2L2, P4HA2, RSKR, PDSS1, ST6GALNAC1, STAB2, CXCR1, EBAG9, PIK3R2, RPUSD4, SIRAL1, HEY1, RXRB, SLC39A7, SLC23A3, CDH13, CYP27B1, RSBN1L, RETN, LIN7A, ALDH1A2, NFIA, NFRKB, HIGD2A,
BEX2, ZC3H7B, IGBP1, MYO1F, CYP7B1, PKD2L2, SUPV3L1, SPMIP5, BLNK, CCR5, CKS1B, TAGLN2, ZG16, GIT2, CMC4, LY6G5B, GRB14, CYB5R4, ZSWIM2, QRFPR, POLDIP2, VMA12, XRN1, RDM1, HELQ,
MRPS18C, HDAC11, ADAMTS19, AHI1, ZBTB34, ADH6, NDST3, CHD9NB, RNF40, CFAP119, SERPINA9, MPG, CHD6, LCN6, TMEM236, DPYSL5, USF1, RTL8C, BAD, ADD3, EIF4E, TMEM179, PCDHGC3, CFAP54, DYNC2I2,
NFKBIZ, E2F5, SLC2A7, TYRO3, PRSS58, UBC, USP37, TMEM200C, PPM1D, KCNK18, OR4D1, RBM4, RNF141, NDUFB9, DDX23, TATDN1, NGEF, ATF3, TMPRSS11A, IDH3B, MINDY4, TNFAIP2, SLC5A12, PROX1, OPHN1,
GCGR, REC114, CHRM2, SH3GL3, TECTB, PNMA6F, NOTCH1, PGCKA1, TAX1BP1, PPP1R42, MZB1, ABHD14A, GHRH, TNFSF14, GCFC2, PIGR, CCDC28B, CNGA1, XYLT1, EIF4G1, SLC38A7, GZMA, CYP1A2, C8B, DAPP1,
VLDLR, KDM6B, TJP2, XPOT, LAMB3, MEGF11, ZBTB37, LRRC4, KCNJ3, OR1R1, LZTS3, ZNF382, KHDC1L, DPEP2, ASPDH, FANCC, CBY2, TMEM147, ETS1, MYO1D, PLPPR2, FUZ, PIK3C2G, JMJD8, VPS8,
SERPINB12, CCBE1, ZYG11B, RSAD2, C2CD4D, SLC25A45, CR1, SLC12A3, HAND1, PTK6, RDH13, NXNL1, DYNLT4, STX18, DYNLRB2, RXFP2, ANKAR, ATP5PB, ZFP37, SUSD1, OR52N1, PAGR1, OR2D2, FAM131B, RAB27A,
TMC3, ATP6V1G3, CCDC3, CXCL3, GATB, CRTAC1, GNAL, KLK4, KRTAP5-2, PRUNE1, URB1, IL4R, INIP, SMTNL1, CLEC18C, AIFM2, PXMP2, PPP1R14A, RHEB, AFAP1, WDR75, EHD4, NDUFS5, CLASP2, OR2D3,
PWWP3B, KDM3B, CARNMT1, H2AC4, ERMARD, DYNLT2, EXD2, CCL5, NANOS2, VWA2, DNASE2, SEC16A, LRRC38, MED19, STAT4, ZNF521, ANKRD40, OTC, CCM2, PABPC3, ARHGAP25, ERC2, ABRAXAS1, LRMDA, UCN3,
GIMAP1, CALHM4, LRRC37A2, MPRIP, APOE, CHIT1, CACNA1C, EPHX1, CABCOCO1, SDSL, SLC35E2B, NIPAL2, ATG4B, H2BC11, IGF2R, GCAT, ELP3, RABEP1, BAAT, IL17D, OR8B4, TLR9, CMC1, TSR1, RAD18,
ITGAM, TTR, ZFP42, MFHAS1, CFAP299, SLC15A5, ITGAD, RIMKLA, GRIK5, MRPS35, RHCE, ZNF519, ENO4, FMR1, NABP1, MRPS16, JAM3, DNAJC12, HES7, PIK3C3, ZMYND15, SCAP, MAMDC2, OR6N2, TMEM141,
KHSRP, SPINT1, CPSF7, EMC2, GABRR3, MYB, MYH3, KCNS3, DNALI1, OR14J1, RUNDC3A, ZFPM2, WDFY2, SLC9B2, EMCN, DSG4, FAM76B, PTX3, OOSP1, CACNG1, HJV, GPR22, TAAR9, FFAR1, OCRL,
VSIG10L, TTC9, MYO5B, IL4, PGAM4, BBS4, VPS25, SNX30, INSC, SERPINB2, USP33, RBM7, TPP2, ATP5MJ, MYL11, U2SURP, H1-8, OTOL1, DKC1, SMAD5, TLX2, MPZL3, EIF3J, GORAB, WSCD1,
UVRAG, POU3F4, PSMD4, CACNB3, WDR64, PSMA4, PCDHGA3, PUSL1, ACAP3, TMEM35A, CNOT6L, PFKL, PCDHB15, MTIF2, CUL7, NIN, TMEM275, ACTA1, MAGEC3, DAAM1, MFAP2, ID2, SH3BP2, CEPT1, DRAM2,
RAI14, CUL4B, TMEM14A, SLCO1B1, NRXN3, SPINT4, OR7C2, POLR3B, TAS2R39, TMEM168, SPEM3, OR13F1, ASIC5, PHKA2, AP1G1, ZMYM1, ADAMTS5, ATP13A5, PTGFRN, CCDC15, SERPINA7, ZGPAT, TREM2, RIMKLB, HDHD3,
HMG20A, PZP, CHRNA9, TDRP, ACY3, OR11H4, TEC, BAHD1, ACD, SLC25A31, AARD, GSG1L2, PLAC8L1, LYZL2, OR6Y1, OTOGL, P3H3, ALG10B, KMT5A, TNFSF9, OR4X1, PHLDB1, ARF4, BANK1, CDCA3,
USP5, OR10D3, CFAP57, EBNA1BP2, ASB15, HELZ2, SAMTOR, TPH2, CERS4, RAB8B, RNGTT, CLTC, USP32, USP8, MLLT10, ALOX15B, TMEM216, PELI2, PVR, ZC3H7A, CPNE2, CD3D, EHBP1, GPR85, CCDC150,
TNRC6C, PTPN2, TRMT112, ONECUT1, BIRC2, VGLL4, MSANTD2, NEK4, KLK14, NFATC1, SAMSN1, NPLOC4, GZMK, WDR43, TIFA, LAMA2, ADTRP, CHI3L1, ACTL6B, POLK, MRPS21, PRIMPOL, ATP6V1C1, CASP3, NCK2,
TMPRSS4, AAMP, TGIF1, ENOX2, SPATA24, GP2, FLOT2, CCNG2, PCDHGA8, SYCP2, LRRC31, EIF4E1B, IFT43, PLA2G4E, WARS2, GALK2, TMEM79, KIFAP3, EHD2, PMEPA1, TTC12, AADACL3, CCNYL1, FBLN2, CDC16,
OPN4, HAO2, TCF3, ZNF121, BORA, PPM1G, SH3KBP1, ZDHHC8, TOM1, ATRAID, DPY19L2, RSPH6A, TRIM28, RSPH4A, OR4E2, CLSTN3, TALDO1, CLRN2, LGMN, SDC2, ETS2, OAZ1, PREX2, TET3, NDUFS3,
INSIG2, IL18R1, POU2AF2, DPF2, CIB3, ILDR2, CHL1, PNPLA3, UBA3, GRIPAP1, SMIM22, OR8K1, OR6K2, KNCN, CRYBG3, POLR1D, HYAL2, SPG11, TFEC, RPL35, SCN3A, TIMM50, PCCA, ACP3, LANCL2
